NXF2B (Homo sapiens): relations recorded in curated interaction databases

NXF2B interacts with ALG13 (BioGRID) [PMID 34133714]; APEX1 (HPRD) [PMID 11073998]; APP (BioGRID) [PMID 21832049]; ASH1L (IntAct/BioGRID) [PMID 28514442, 33961781]; ATXN2 (IntAct/BioGRID) [PMID 28514442, 33961781]; BORA (IntAct/BioGRID) [PMID 28514442, 33961781]; CEP131 (IntAct/BioGRID) [PMID 28514442, 33961781]; CFDP1 (HPRD) [PMID 11073998]; CSNK1D (IntAct/BioGRID) [PMID 28514442, 33961781]; CSNK1E (IntAct/BioGRID) [PMID 28514442, 33961781]; DUSP16 (BioGRID) [PMID 27432908]; DVL2 (IntAct/BioGRID) [PMID 28514442, 33961781]; DVL3 (IntAct/BioGRID) [PMID 28514442, 33961781]; DYRK1A (IntAct/BioGRID) [PMID 28514442, 33961781]; EGFR (BioGRID) [PMID 28065597]; FAM120B (IntAct/BioGRID) [PMID 28514442, 33961781]; FAM83H (IntAct/BioGRID) [PMID 28514442, 33961781]; FYTTD1 (IntAct/BioGRID) [PMID 28514442, 33961781]; GLE1 (IntAct/BioGRID) [PMID 28514442, 33961781]; H1-2 (IntAct/BioGRID) [PMID 28514442, 33961781]; HELZ (IntAct/BioGRID) [PMID 28514442, 33961781]; HERC5 (IntAct/BioGRID) [PMID 28514442, 33961781]; HEXB (IntAct) [PMID 32814053]; LNX1 (IntAct/BioGRID) [PMID 28514442]; LUZP4 (BioGRID) [PMID 25662211].
NXF2B interacts with MAP1A (HPRD) [PMID 16014633]; MAP1B (HPRD) [PMID 16014633]; MEIOC (IntAct/BioGRID) [PMID 28514442, 33961781]; MOV10 (IntAct/BioGRID) [PMID 28514442]; MTO1 (IntAct/BioGRID) [PMID 28514442, 33961781]; N4BP2L2 (IntAct/BioGRID) [PMID 28514442]; NEPRO (IntAct/BioGRID) [PMID 28514442, 33961781]; NUFIP1 (IntAct/BioGRID) [PMID 28514442, 33961781]; NUP153 (IntAct/BioGRID/HPRD) [PMID 11073998, 28514442, 33961781]; NUP214 (IntAct/BioGRID/HPRD) [PMID 11073998, 28514442, 33961781]; NUP42 (IntAct/BioGRID) [PMID 28514442, 33961781]; NUP62 (BioGRID/HPRD) [PMID 11073998]; NXF1 (BioGRID) [PMID 17978099]; NXT1 (IntAct/BioGRID/HPRD) [PMID 11073998, 28514442, 33961781]; NXT2 (IntAct/BioGRID/HPRD) [PMID 11073998, 28514442, 32296183, 33961781]; PER1 (IntAct/BioGRID) [PMID 28514442, 33961781]; PPHLN1 (IntAct/BioGRID) [PMID 28514442, 33961781]; RGPD5 (IntAct/BioGRID) [PMID 28514442, 33961781]; RGPD6 (IntAct/BioGRID) [PMID 28514442, 33961781]; RGPD8 (IntAct/BioGRID) [PMID 28514442, 33961781]; RICTOR (IntAct/BioGRID) [PMID 28514442]; RPL26L1 (IntAct/BioGRID) [PMID 28514442, 33961781]; SAV1 (IntAct/BioGRID) [PMID 28514442, 33961781]; SETD2 (IntAct/BioGRID) [PMID 28514442, 33961781]; SIPA1L2 (IntAct/BioGRID) [PMID 28514442, 33961781].
NXF2B interacts with SRSF8 (IntAct/BioGRID) [PMID 28514442, 33961781]; STAU2 (IntAct/BioGRID) [PMID 28514442]; STOX2 (IntAct/BioGRID) [PMID 28514442, 33961781]; SUGP2 (IntAct/BioGRID) [PMID 28514442, 33961781]; TRO (IntAct/BioGRID) [PMID 28514442, 33961781]; TTC31 (IntAct/BioGRID) [PMID 28514442, 33961781]; UPF1 (IntAct/BioGRID) [PMID 28514442]; VANGL1 (IntAct/BioGRID) [PMID 28514442, 33961781]; VANGL2 (BioGRID) [PMID 33961781]; YTHDC1 (IntAct/BioGRID) [PMID 28514442, 33961781]; YTHDC2 (IntAct/BioGRID) [PMID 28514442, 33961781]; ZC3HAV1 (IntAct/BioGRID) [PMID 28514442, 33961781]; ZC3HC1 (IntAct/BioGRID) [PMID 28514442, 33961781]; ZNF106 (IntAct/BioGRID) [PMID 28514442, 33961781]; ZNF324 (IntAct/BioGRID) [PMID 28514442, 33961781]; ZNF445 (IntAct/BioGRID) [PMID 28514442, 33961781]; ZNF865 (IntAct/BioGRID) [PMID 28514442, 33961781].
NXF2B is in a complex with NXT1 (IntAct) [PMID 11583626, 14681455, 25628361]; NXT2 (IntAct) [PMID 14681455].